SDF2L1 (Homo sapiens): relations recorded in curated interaction databases

SDF2L1 interacts with ABCA2 (BioGRID) [PMID 33961781]; ADAM10 (BioGRID) [PMID 33961781]; ADAM15 (BioGRID) [PMID 33961781]; ADAM17 (BioGRID) [PMID 33961781]; ADAM19 (BioGRID) [PMID 33961781]; ADAM33 (IntAct/BioGRID) [PMID 28514442]; ADAM9 (BioGRID) [PMID 33961781]; ADAMTS2 (BioGRID) [PMID 33961781]; ADAMTS7 (BioGRID) [PMID 33961781]; ADGRF1 (BioGRID) [PMID 33961781]; ADGRG1 (BioGRID) [PMID 33961781]; AGRN (BioGRID) [PMID 33961781]; ALK (IntAct/BioGRID) [PMID 35384245]; AMBRA1 (BioGRID) [PMID 30166453]; ANKLE2 (BioGRID) [PMID 33961781]; ANPEP (BioGRID) [PMID 34709727]; APLP2 (BioGRID) [PMID 33961781]; ARHGAP36 (IntAct/BioGRID) [PMID 32203420]; ARSK (BioGRID) [PMID 33961781]; ART5 (BioGRID) [PMID 33961781]; ASIC1 (BioGRID) [PMID 33961781]; ATRN (BioGRID) [PMID 33961781]; AXL (IntAct/BioGRID) [PMID 35384245]; B3GNT2 (BioGRID) [PMID 33961781]; B3GNT3 (BioGRID) [PMID 33961781].
SDF2L1 interacts with B4GALT4 (IntAct/BioGRID) [PMID 28514442, 33961781]; BAP1 (BioGRID) [PMID 35446349]; BCAR1 (BioGRID) [PMID 33001583]; BCKDK (IntAct/BioGRID) [PMID 32707033]; BCL2L14 (IntAct/BioGRID) [PMID 30833792]; BIRC6 (BioGRID) [PMID 33961781]; BMP1 (IntAct/BioGRID) [PMID 28514442, 33961781]; BMP4 (BioGRID) [PMID 33961781]; BMP8A (BioGRID) [PMID 33961781]; BRAF (IntAct/BioGRID) [PMID 31980649]; C1QL4 (BioGRID) [PMID 33961781]; CACNA2D2 (BioGRID) [PMID 33961781]; CALR3 (BioGRID) [PMID 31056421, 34079125]; CALU (BioGRID) [PMID 34079125]; CANX (BioGRID) [PMID 33961781]; CCDC6 (BioGRID) [PMID 33961781, 35384245]; CD151 (BioGRID) [PMID 33961781]; CDHR4 (BioGRID) [PMID 33961781]; CELSR1 (BioGRID) [PMID 33961781]; CEMIP2 (BioGRID) [PMID 33961781]; CERCAM (BioGRID) [PMID 33961781]; CHPF2 (BioGRID) [PMID 33961781]; CHRD (BioGRID) [PMID 33961781]; CHST12 (BioGRID) [PMID 33961781]; CHST14 (BioGRID) [PMID 33961781].
SDF2L1 interacts with CLIC1 (IntAct/BioGRID) [PMID 28514442, 33961781]; CLPTM1 (BioGRID) [PMID 33961781]; CLSTN1 (BioGRID) [PMID 33961781]; CLSTN3 (BioGRID) [PMID 33961781]; CNTNAP1 (BioGRID) [PMID 33961781]; CNTNAP3 (BioGRID) [PMID 33961781]; CNTNAP3B (BioGRID) [PMID 33961781]; COL18A1 (BioGRID) [PMID 33961781]; COL6A2 (BioGRID) [PMID 33961781]; CRLF1 (BioGRID) [PMID 33961781]; CSPG4 (BioGRID) [PMID 33961781]; CTSB (BioGRID) [PMID 34709727]; CTSG (BioGRID) [PMID 33961781]; CTSS (BioGRID) [PMID 34709727]; CUL3 (IntAct/BioGRID) [PMID 21145461, 35563538]; DCBLD2 (BioGRID) [PMID 33961781]; DGCR2 (BioGRID) [PMID 33961781]; DIPK2A (BioGRID) [PMID 33961781]; DNAJB11 (IntAct/BioGRID) [PMID 26186194, 28514442, 33957083, 33961781]; DNAJC16 (BioGRID) [PMID 33961781]; DNAJC3 (BioGRID) [PMID 33957083]; DPP4 (BioGRID) [PMID 34709727]; DSC2 (BioGRID) [PMID 33961781]; ECE1 (BioGRID) [PMID 33961781]; EDEM2 (BioGRID) [PMID 33961781].
SDF2L1 interacts with EDEM3 (BioGRID) [PMID 33961781]; EFEMP1 (BioGRID) [PMID 27777122]; EFTUD2 (BioGRID) [PMID 28515276]; EGFR (BioGRID) [PMID 24797263]; EGLN3 (BioGRID) [PMID 26972000]; EMC10 (IntAct/BioGRID) [PMID 26186194, 28514442]; EMC3 (BioGRID) [PMID 26186194]; EMC7 (BioGRID) [PMID 26186194]; EMID1 (BioGRID) [PMID 33961781]; ENTPD2 (BioGRID) [PMID 33961781]; ENTPD6 (BioGRID) [PMID 33961781]; EOGT (BioGRID) [PMID 33961781]; EPHA10 (IntAct/BioGRID) [PMID 35384245]; EPHB4 (BioGRID) [PMID 33961781]; ERFE (BioGRID) [PMID 33961781]; ERN2 (IntAct/BioGRID) [PMID 32707033]; ERVMER34-1 (BioGRID) [PMID 33961781]; ESR2 (BioGRID) [PMID 29509190]; EWSR1 (BioGRID) [PMID 24999758]; EXT2 (BioGRID) [PMID 33961781]; EXTL3 (BioGRID) [PMID 33961781]; F10 (BioGRID) [PMID 33961781]; FBXO6 (BioGRID) [PMID 22268729]; FGD2 (BioGRID) [PMID 32203420]; FGFR3 (BioGRID) [PMID 33961781].
SDF2L1 interacts with FGFR4 (BioGRID) [PMID 33961781]; FIBIN (BioGRID) [PMID 33961781]; FLT3 (IntAct/BioGRID) [PMID 32707033]; FLT4 (IntAct/BioGRID) [PMID 35384245]; FOXRED2 (BioGRID) [PMID 33961781]; FRAS1 (BioGRID) [PMID 33961781]; FUT11 (BioGRID) [PMID 33961781]; GALNS (BioGRID) [PMID 33961781]; GALNT12 (BioGRID) [PMID 33961781]; GAS6 (BioGRID) [PMID 33961781]; GBA1 (BioGRID) [PMID 33961781]; GCLM (BioGRID) [PMID 33961781]; GLG1 (BioGRID) [PMID 33961781]; GPX8 (BioGRID) [PMID 33961781]; GRK6 (IntAct/BioGRID) [PMID 32707033]; GUSB (BioGRID) [PMID 33961781]; GZMH (BioGRID) [PMID 33961781]; H6PD (BioGRID) [PMID 33961781]; HFE (BioGRID) [PMID 33961781]; HLA-DQB1 (BioGRID) [PMID 33961781]; HLA-DRB3 (BioGRID) [PMID 33961781]; HLA-F (BioGRID) [PMID 33961781]; HS2ST1 (BioGRID) [PMID 33961781]; HS6ST2 (BioGRID) [PMID 33961781]; HSPA5 (BioGRID) [PMID 33961781].
SDF2L1 interacts with HSPG2 (BioGRID) [PMID 33961781]; HYAL1 (BioGRID) [PMID 33961781]; HYAL2 (BioGRID) [PMID 33961781]; IGF1R (IntAct/BioGRID) [PMID 33961781, 35384245]; IL17RA (BioGRID) [PMID 33961781]; INS (BioGRID) [PMID 32457219]; INSR (IntAct/BioGRID) [PMID 33961781, 35384245]; IRAK1 (IntAct/BioGRID) [PMID 32707033]; ITFG1 (BioGRID) [PMID 25437307]; ITGA7 (BioGRID) [PMID 33961781]; JAG2 (BioGRID) [PMID 33961781]; JMJD8 (BioGRID) [PMID 33961781]; KIAA1549 (BioGRID) [PMID 31980649]; LAMA5 (BioGRID) [PMID 33961781]; LAMB1 (BioGRID) [PMID 33961781]; LAMB2 (BioGRID) [PMID 33961781]; LAMB3 (BioGRID) [PMID 33961781]; LAMC1 (BioGRID) [PMID 33961781]; LAMC3 (BioGRID) [PMID 33961781]; LAMP1 (IntAct/BioGRID) [PMID 29568061]; LARGE2 (BioGRID) [PMID 33961781]; LMBR1L (BioGRID) [PMID 31073040]; LNPEP (BioGRID) [PMID 33961781]; LOXL2 (BioGRID) [PMID 33961781]; LRFN3 (BioGRID) [PMID 33961781].
SDF2L1 interacts with LRIG2 (BioGRID) [PMID 33961781]; LRP5 (BioGRID) [PMID 33961781]; LRP6 (BioGRID) [PMID 33961781]; LRPAP1 (BioGRID) [PMID 33961781]; LY86 (BioGRID) [PMID 33961781]; MAN2A2 (BioGRID) [PMID 33961781]; MAN2B1 (BioGRID) [PMID 33961781]; MAN2B2 (BioGRID) [PMID 33961781]; MANBA (BioGRID) [PMID 33961781]; MAP2K7 (IntAct/BioGRID) [PMID 32707033]; MARCHF4 (BioGRID) [PMID 32614325]; MAX (BIND) [PMID 12808131]; MBTPS1 (BioGRID) [PMID 33961781]; MCM2 (BioGRID) [PMID 25963833]; MEGF8 (BioGRID) [PMID 33961781]; MELTF (BioGRID) [PMID 33961781]; MET (IntAct/BioGRID) [PMID 35384245]; METRN (BioGRID) [PMID 33961781]; METRNL (BioGRID) [PMID 33961781]; MFGE8 (BioGRID) [PMID 33961781]; MGAT5 (BioGRID) [PMID 33961781]; MGRN1 (BioGRID) [PMID 33961781]; MIA2 (BioGRID) [PMID 33961781]; MIA3 (BioGRID) [PMID 33961781]; MSLN (BioGRID) [PMID 33961781].
SDF2L1 interacts with MST1R (BioGRID) [PMID 33961781]; MYC (BIND/IntAct/BioGRID) [PMID 12808131, 21150319, 35013218]; MYCN (BioGRID) [PMID 35013218]; NAAA (BioGRID) [PMID 33961781]; NAGA (BioGRID) [PMID 33961781]; NAGLU (BioGRID) [PMID 33961781]; NECTIN3 (IntAct/BioGRID) [PMID 28514442]; NOMO3 (BioGRID) [PMID 33961781]; NPC1 (BioGRID) [PMID 33144569]; NR3C1 (BioGRID) [PMID 31182584]; NRBP2 (IntAct/BioGRID) [PMID 32707033]; NRROS (IntAct/BioGRID) [PMID 28514442]; NTRK3 (IntAct/BioGRID) [PMID 35384245]; NUBPL (BioGRID) [PMID 33961781]; NXPH4 (BioGRID) [PMID 33961781]; OAF (BioGRID) [PMID 33961781]; OLFM2 (IntAct/BioGRID) [PMID 28514442, 33961781]; OLFM4 (IntAct/BioGRID) [PMID 28514442]; OR2C1 (BioGRID) [PMID 33961781]; P3H3 (BioGRID) [PMID 33961781]; P3H4 (BioGRID) [PMID 33961781]; P4HTM (BioGRID) [PMID 33961781]; PAPLN (BioGRID) [PMID 33961781]; PBXIP1 (BioGRID) [PMID 33961781]; PCBP3 (BioGRID) [PMID 33961781].
SDF2L1 interacts with PCDH1 (BioGRID) [PMID 33961781]; PCM1 (BioGRID) [PMID 33961781, 35384245]; PCSK5 (BioGRID) [PMID 33961781]; PCSK6 (BioGRID) [PMID 33961781]; PCSK9 (BioGRID) [PMID 33961781]; PDIA4 (BioGRID) [PMID 33961781, 34079125]; PDIA5 (BioGRID) [PMID 26186194, 33961781]; PHB1 (BioGRID) [PMID 27025967]; PIGT (BioGRID) [PMID 33961781]; PLAU (BioGRID) [PMID 33961781]; PLAUR (BioGRID) [PMID 33961781]; PLD4 (BioGRID) [PMID 35007762]; PLEKHA4 (BioGRID) [PMID 31091453]; PLXNA1 (BioGRID) [PMID 33961781]; PLXNA3 (BioGRID) [PMID 33961781]; PLXNB2 (BioGRID) [PMID 33961781]; POGLUT1 (BioGRID) [PMID 33961781]; POMGNT2 (BioGRID) [PMID 33961781]; POMK (IntAct/BioGRID) [PMID 32707033, 33961781]; POTEE (BioGRID) [PMID 33961781]; PRF1 (BioGRID) [PMID 33961781]; PROS1 (BioGRID) [PMID 33961781]; PROZ (IntAct/BioGRID) [PMID 28514442, 33961781]; PSG1 (IntAct/BioGRID) [PMID 28514442, 33961781]; PSG8 (IntAct/BioGRID) [PMID 28514442].
SDF2L1 interacts with PTGFRN (BioGRID) [PMID 33961781]; PTPRO (IntAct/BioGRID) [PMID 27432908, 28330616, 28675297]; PTPRU (BioGRID) [PMID 33961781]; PXDN (BioGRID) [PMID 33961781]; RAB5A (IntAct/BioGRID) [PMID 31980649]; RET (IntAct/BioGRID) [PMID 33961781, 35384245]; RIGI (BioGRID) [PMID 32513696]; RIOX1 (IntAct/BioGRID) [PMID 24981860]; RIPK4 (BioGRID) [PMID 26972000]; RNF128 (BioGRID) [PMID 32614325]; RNF4 (BioGRID) [PMID 29180619]; ROR2 (BioGRID) [PMID 33961781]; ROS1 (IntAct/BioGRID) [PMID 35384245]; RRP1B (BioGRID) [PMID 19710015]; SCARA3 (BioGRID) [PMID 33961781]; SCNN1A (BioGRID) [PMID 33961781]; SDF2 (BioGRID) [PMID 33961781]; SECTM1 (IntAct/BioGRID) [PMID 30833792]; SEL1L3 (BioGRID) [PMID 33961781]; SELENON (BioGRID) [PMID 33961781]; SEMA3B (BioGRID) [PMID 33961781]; SEMA3C (BioGRID) [PMID 33961781]; SEMA4B (BioGRID) [PMID 33961781]; SEMA4D (BioGRID) [PMID 33961781]; SEMA4G (BioGRID) [PMID 33961781].
SDF2L1 interacts with SEMA6B (BioGRID) [PMID 33961781]; SEZ6L2 (BioGRID) [PMID 33961781]; SGSH (BioGRID) [PMID 33961781]; SGTA (IntAct/BioGRID) [PMID 32296183]; SGTB (IntAct/BioGRID) [PMID 32296183]; SLC2A4 (BioGRID) [PMID 16396496]; SLC39A6 (BioGRID) [PMID 33961781]; SLCO1A2 (BioGRID) [PMID 28514442, 33961781]; SNX1 (BioGRID) [PMID 35271311]; SNX2 (BioGRID) [PMID 35271311]; SNX5 (BioGRID) [PMID 35271311]; SORL1 (BioGRID) [PMID 33961781]; SPINT1 (BioGRID) [PMID 33961781]; SPRTN (BioGRID) [PMID 33567341]; SRSF5 (BioGRID) [PMID 22863883]; STIM1 (BioGRID) [PMID 33961781]; STK32C (IntAct/BioGRID) [PMID 32707033]; STK33 (IntAct/BioGRID) [PMID 32707033]; SUN1 (BioGRID) [PMID 33961781]; SUN2 (BioGRID) [PMID 33961781]; SUSD2 (BioGRID) [PMID 33961781]; SUZ12 (BioGRID) [PMID 24457600]; TAF1 (BIND) [PMID 12808131]; TAPBP (BioGRID) [PMID 33961781]; TCTN1 (IntAct/BioGRID) [PMID 26638075].
SDF2L1 interacts with TCTN2 (IntAct/BioGRID) [PMID 27173435]; TERF2 (BioGRID) [PMID 20811636]; THSD4 (BioGRID) [PMID 33961781]; TIMP1 (BioGRID) [PMID 33961781]; TLL2 (BioGRID) [PMID 33961781]; TMEM106B (BioGRID) [PMID 33545068]; TMEM131 (BioGRID) [PMID 33961781]; TMEM132A (BioGRID) [PMID 33961781]; TMEM30A (BioGRID) [PMID 33961781]; TMEM43 (BioGRID) [PMID 33961781]; TMEM67 (BioGRID) [PMID 33961781]; TMTC2 (BioGRID) [PMID 33961781]; TMTC3 (BioGRID) [PMID 33961781]; TNFRSF6B (BioGRID) [PMID 33961781]; TOR1A (BioGRID) [PMID 33961781]; TOR1B (BioGRID) [PMID 33961781]; TOR3A (BioGRID) [PMID 33961781]; TRIM67 (BioGRID) [PMID 36215168]; TTC13 (BioGRID) [PMID 33961781]; TTC17 (BioGRID) [PMID 33961781]; TXNDC11 (BioGRID) [PMID 33961781]; UEVLD (IntAct) [PMID 19549727]; UXS1 (BioGRID) [PMID 33961781]; VCAN (BioGRID) [PMID 33961781]; VCP (BioGRID) [PMID 29599191].
SDF2L1 interacts with VWA1 (IntAct/BioGRID) [PMID 26186194, 28514442, 33961781]; VWDE (BioGRID) [PMID 33961781]; WNT3A (IntAct/BioGRID) [PMID 28514442]; WNT5A (IntAct/BioGRID) [PMID 28514442]; WNT7A (IntAct/BioGRID) [PMID 28514442, 33961781]; ZC3H18 (BioGRID) [PMID 29298432]; ZNRF4 (BioGRID) [PMID 32614325]; ZPLD1 (IntAct/BioGRID) [PMID 28514442].